GO term: MUB1-RAD6-UBR2 ubiquitin ligase complex
Species: Aspergillus nidulans FGSC A4
Database: Gene Ontology annotations
Description: A ubiquitin ligase complex consisting of MUB1, RAD6 and UBR2 components. It ubiquitinates, and targets for destruction, the RPN4 transcription factor, which upregulates the proteasome genes. The binding of MUB1 may position the RPN4 ubiquitylation site proximal to the Ubiquitin-RAD6 thioester and allow the transfer of Ubiquitin from RAD6 to RPN4. One of its components, MUB1, is a short-lived protein ubiquitinated by the UBR2-RAD6 ubiquitin conjugating enzyme.
Identifier: GO:1990304
Parent terms: is a intracellular protein-containing complex; is a transferase complex
Aspect: cellular component
Evidence codes: IBA biological aspect of ancestor

Genes annotated directly (1):
- samB (protein samB): part of, IBA
